H4C6 (Homo sapiens): relations recorded in curated interaction databases (part 1 of 3)

H4C6 interacts with AAAS (BioGRID) [PMID 30804502]; AAR2 (BioGRID) [PMID 28515276]; AATF (BioGRID) [PMID 30804502, 31363146]; ABCC1 (BioGRID) [PMID 30804502]; ABCF2 (BioGRID) [PMID 30804502]; ABRAXAS1 (BioGRID) [PMID 30804502]; ACACB (IntAct/BioGRID) [PMID 28514442]; ACD (BioGRID) [PMID 30804502]; ACE (IntAct) [PMID 24502978]; ACE2 (BioGRID) [PMID 36057605]; ACIN1 (BioGRID) [PMID 30804502]; ACOT7 (IntAct) [PMID 24502978]; ACSBG1 (IntAct) [PMID 24502978]; ACSL3 (BioGRID) [PMID 30804502]; ACTA1 (BioGRID) [PMID 30804502]; ACTB (BioGRID) [PMID 30804502]; ACTG1 (BioGRID) [PMID 23160995, 30804502]; ACTL6A (BioGRID) [PMID 30804502]; ACTL8 (BioGRID) [PMID 30804502]; ACTN2 (IntAct/BioGRID) [PMID 25910212]; ACTR5 (IntAct/BioGRID) [PMID 27248496, 29643506, 30804502]; ACTR6 (BioGRID) [PMID 30804502]; ACTR8 (BioGRID) [PMID 27248496, 30804502]; ADAR (BioGRID) [PMID 30804502]; ADIPOQ (BIND) [PMID 15688037].
H4C6 interacts with ADNP (BioGRID) [PMID 30804502]; AFG1L (BIND) [PMID 15688035]; AFG2A (BioGRID) [PMID 30804502]; AFG2B (BioGRID) [PMID 30804502]; AFG3L2 (BioGRID) [PMID 30804502]; AGPAT2 (BioGRID) [PMID 30804502]; AGR2 (BioGRID) [PMID 30575818]; AHCTF1 (BioGRID) [PMID 30804502]; AHCYL1 (BioGRID) [PMID 35831314]; AHDC1 (BioGRID) [PMID 30804502]; AHNAK (BioGRID) [PMID 27248496, 30804502]; AHSA1 (IntAct) [PMID 24502978]; AIMP1 (BioGRID) [PMID 27248496]; AIMP2 (BioGRID) [PMID 30804502]; AKAP12 (BIND) [PMID 15688035]; AKAP8 (BioGRID) [PMID 30804502]; AKTIP (BioGRID) [PMID 27512140]; ALDH8A1 (BIND) [PMID 15688035]; ALYREF (BioGRID) [PMID 30804502]; ANAPC1 (BioGRID) [PMID 27248496, 30804502]; ANAPC10 (BioGRID) [PMID 30804502]; ANAPC15 (BioGRID) [PMID 30804502]; ANAPC16 (BioGRID) [PMID 30804502]; ANAPC2 (BioGRID) [PMID 30804502]; ANAPC5 (BioGRID) [PMID 30804502].
H4C6 interacts with ANAPC7 (BioGRID) [PMID 27248496, 30804502]; ANKRD11 (BioGRID) [PMID 30804502]; ANLN (BioGRID) [PMID 31586073]; ANP32A (BioGRID) [PMID 11163245, 15136563]; ANP32B (BioGRID) [PMID 18039846]; ANP32E (IntAct/BioGRID) [PMID 24463511, 27248496]; ANXA2 (BioGRID) [PMID 30804502]; AP2A1 (BioGRID) [PMID 30804502]; AP3B1 (BioGRID) [PMID 27248496]; APOBEC3C (BioGRID) [PMID 27248496]; APP (BioGRID) [PMID 21832049]; APTX (BioGRID) [PMID 30804502]; AR (BioGRID) [PMID 32814769]; ARAF (BioGRID) [PMID 29777862]; ARFIP1 (BioGRID) [PMID 22863883]; ARGLU1 (BioGRID) [PMID 30804502]; ARHGAP11A (BioGRID) [PMID 30804502]; ARHGAP24 (BioGRID) [PMID 36168627]; ARID1A (BioGRID) [PMID 27248496, 30804502]; ARID2 (BioGRID) [PMID 27248496]; ARID4A (BioGRID) [PMID 22247551, 30804502]; ARID4B (BioGRID) [PMID 30804502]; ARID5B (BioGRID) [PMID 30804502]; ARIH2 (BioGRID) [PMID 31253590]; ARL2 (BioGRID) [PMID 35844135].
H4C6 interacts with ARL6IP4 (BioGRID) [PMID 30804502]; ARL6IP6 (BioGRID) [PMID 30804502]; ARMC12 (BioGRID) [PMID 30026490]; ARNT (BioGRID) [PMID 30804502]; ARPC4 (BIND) [PMID 15688037]; ARRB1 (IntAct/BioGRID) [PMID 17620599]; ASB16 (BioGRID) [PMID 24337577]; ASB9 (BioGRID) [PMID 24337577]; ASF1A (BIND/IntAct/DIP/BioGRID) [PMID 15664198, 19862764, 20393127, 21724829, 22407294, 23075851 and 8 more]; ASF1B (IntAct/DIP/BioGRID) [PMID 20953179, 23075851, 24981860, 26167883, 28514442, 33961781 and 1 more]; ASH2L (BioGRID) [PMID 27248496, 30804502]; ASPH (BioGRID) [PMID 30804502]; ASXL1 (BioGRID) [PMID 36180891]; ASXL2 (BioGRID) [PMID 11742995, 17925393, 23431171, 26625199, 30804502, 36180891]; ASXL3 (BioGRID) [PMID 36180891]; ATAD2 (IntAct/BioGRID) [PMID 20855524, 24502978]; ATAD3A (BioGRID) [PMID 30804502]; ATAD5 (BioGRID) [PMID 27248496, 30804502]; ATF1 (BioGRID) [PMID 25192599, 30804502]; ATF2 (BioGRID) [PMID 30804502]; ATF3 (BioGRID) [PMID 30804502]; ATF7 (BioGRID) [PMID 30804502]; ATG5 (BioGRID) [PMID 33024031]; ATOH1 (IntAct) [PMID 25490446]; ATP1A1 (BioGRID) [PMID 27248496].
H4C6 interacts with ATP1A2 (IntAct/BioGRID) [PMID 28514442]; ATP1A4 (IntAct/BioGRID) [PMID 28514442]; ATP2A1 (IntAct/BioGRID) [PMID 28514442]; ATP2A2 (BioGRID) [PMID 30804502]; ATP5F1A (BioGRID) [PMID 30804502]; ATP5F1B (BioGRID) [PMID 30804502]; ATP5F1C (BioGRID) [PMID 30804502]; ATP5F1D (BioGRID) [PMID 30804502]; ATP5PD (BioGRID) [PMID 30804502]; ATP5PF (BioGRID) [PMID 30804502]; ATP5PO (BIND/BioGRID) [PMID 15345777, 30804502]; ATR (BioGRID) [PMID 30804502]; ATRX (IntAct/BioGRID) [PMID 23329831, 28514442, 30804502, 33961781]; ATXN7L2 (BioGRID) [PMID 30804502]; ATXN7L3 (BioGRID) [PMID 30804502]; AUP1 (BioGRID) [PMID 30804502]; AURKA (BioGRID) [PMID 30804502]; AURKB (BioGRID) [PMID 31586073]; BABAM1 (BioGRID) [PMID 30804502]; BABAM2 (BioGRID) [PMID 30804502]; BACH1 (BioGRID) [PMID 30804502]; BAG1 (BioGRID) [PMID 34428256]; BAG2 (BioGRID) [PMID 30804502]; BAGE3 (BIND) [PMID 15345777]; BANF1 (BioGRID) [PMID 30804502].
H4C6 interacts with BANP (BioGRID) [PMID 30804502]; BAP1 (BioGRID) [PMID 30804502, 35446349]; BARD1 (BioGRID) [PMID 30804502]; BASP1 (BioGRID) [PMID 27248496]; BAZ1A (BioGRID) [PMID 25533843, 27248496, 30804502]; BAZ1B (BioGRID) [PMID 30804502]; BAZ2A (BioGRID) [PMID 16085498, 30804502]; BAZ2B (BioGRID) [PMID 30804502]; BBX (BioGRID) [PMID 30804502]; BCAS2 (BioGRID) [PMID 30804502]; BCLAF1 (BioGRID) [PMID 30804502]; BCOR (BioGRID) [PMID 30804502]; BCORL1 (BioGRID) [PMID 30804502]; BEND3 (BioGRID) [PMID 30804502]; BHLHE40 (BioGRID) [PMID 30804502]; BIRC3 (BioGRID) [PMID 30948266]; BLM (BioGRID) [PMID 30804502]; BMAL1 (BioGRID) [PMID 30804502]; BMI1 (IntAct/BioGRID) [PMID 20601937, 24457600]; BPTF (IntAct/BioGRID) [PMID 21596426, 30804502]; BRCA1 (IntAct/BioGRID) [PMID 16628214, 30804502]; BRCC3 (BioGRID) [PMID 30804502]; BRD2 (BIND/IntAct/BioGRID) [PMID 14731392, 15688035, 17148447, 19766566, 20709061, 27248496 and 2 more]; BRD3 (BioGRID) [PMID 27248496, 30554943, 30804502]; BRD4 (IntAct/DIP/BioGRID) [PMID 12840145, 18500820, 19766566, 24361270, 24525235, 27248496 and 4 more].
H4C6 interacts with BRD7 (IntAct/BioGRID) [PMID 12489984, 27248496]; BRD8 (IntAct/BioGRID) [PMID 24463511, 30804502]; BRIX1 (BioGRID) [PMID 30804502]; BRMS1 (BioGRID) [PMID 30804502]; BRMS1L (BioGRID) [PMID 27248496, 30804502]; BRPF1 (IntAct) [PMID 25281266]; BRWD1 (BIND) [PMID 15345777]; BRWD3 (BioGRID) [PMID 31753913]; BTF3 (BioGRID) [PMID 33644029]; BTRC (BioGRID) [PMID 36199071]; BUB3 (BioGRID) [PMID 30804502]; BUD31 (BioGRID) [PMID 30804502]; C12orf43 (BioGRID) [PMID 30804502]; C14orf93 (BioGRID) [PMID 30804502]; C16orf87 (BioGRID) [PMID 30804502]; C17orf49 (BioGRID) [PMID 30804502]; C19orf53 (BioGRID) [PMID 30804502]; C1orf174 (BioGRID) [PMID 30804502]; C7orf50 (BioGRID) [PMID 30804502]; CABIN1 (BioGRID) [PMID 30804502]; CACNB3 (BIND) [PMID 15616580]; CACTIN (BioGRID) [PMID 30804502]; CAGE1 (BIND) [PMID 15688035]; CALM1 (BioGRID) [PMID 27248496, 30804502]; CALM2 (BioGRID) [PMID 27248496, 30804502].
H4C6 interacts with CALM3 (BioGRID) [PMID 27248496, 30804502]; CALR (BioGRID) [PMID 35831314]; CAMK2A (IntAct/BioGRID) [PMID 31980649]; CAMK2D (BioGRID) [PMID 27248496]; CAND1 (BioGRID) [PMID 21145461]; CARS1 (BioGRID) [PMID 22863883]; CASP8AP2 (BioGRID) [PMID 30804502]; CASZ1 (BioGRID) [PMID 30804502]; CBL (BioGRID) [PMID 36470425]; CBLL1 (BioGRID) [PMID 30804502]; CBX1 (IntAct/BioGRID) [PMID 21888893, 24981860, 27248496]; CBX2 (IntAct/BioGRID) [PMID 21282530]; CBX3 (IntAct/DIP/BioGRID) [PMID 14578449, 21531907, 21888893, 24981860, 27248496, 30804502]; CBX4 (BioGRID) [PMID 21282530, 30804502]; CBX5 (IntAct/DIP/BioGRID) [PMID 11336697, 15306854, 18404153, 21531907, 21888893, 24981860 and 3 more]; CBX6 (IntAct) [PMID 21282530]; CBX7 (BioGRID) [PMID 16537902]; CBX8 (IntAct/DIP/BioGRID) [PMID 21282530, 21531907, 30804502]; CCAR1 (BioGRID) [PMID 30804502]; CCAT1 (BioGRID) [PMID 34431227]; CCDC12 (BioGRID) [PMID 30804502]; CCDC14 (BIND) [PMID 15688037]; CCDC8 (BioGRID) [PMID 24711643]; CCDC86 (BioGRID) [PMID 27248496, 30804502]; CCN2 (BIND) [PMID 15688035].
H4C6 interacts with CCNA2 (BIND) [PMID 15616580]; CCNB2 (BioGRID) [PMID 30804502]; CCND2 (BIND) [PMID 15616580]; CCNF (BioGRID) [PMID 33729478, 36114006]; CCT2 (BioGRID) [PMID 27248496]; CD247 (IntAct) [PMID 24502978]; CD2BP2 (BioGRID) [PMID 30804502]; CDAN1 (BioGRID) [PMID 24981860]; CDC16 (BioGRID) [PMID 27248496, 30804502]; CDC23 (BioGRID) [PMID 27248496, 30804502]; CDC26 (BioGRID) [PMID 30804502]; CDC27 (BioGRID) [PMID 30804502]; CDC40 (BioGRID) [PMID 30804502]; CDC5L (BioGRID) [PMID 30804502]; CDC6 (BioGRID) [PMID 30804502]; CDC73 (BioGRID) [PMID 30804502]; CDCA2 (BioGRID) [PMID 30804502]; CDCA3 (BIND) [PMID 15616580]; CDCA5 (BioGRID) [PMID 30804502]; CDCA7L (BioGRID) [PMID 30804502]; CDK1 (BioGRID) [PMID 21840486]; CDK13 (BioGRID) [PMID 30804502]; CDK2 (BioGRID) [PMID 21840486]; CDK2AP1 (BioGRID) [PMID 30804502]; CDK4 (BIND) [PMID 15616580].
H4C6 interacts with CDK5RAP2 (BioGRID) [PMID 29162697]; CDK7 (BioGRID) [PMID 36042349]; CDK9 (BioGRID) [PMID 26209609]; CDKAL1 (BioGRID) [PMID 30804502]; CDKN1A (BIND) [PMID 15688035, 15710329, 15765097]; CDKN1B (BIND) [PMID 15616580]; CDY2A (IntAct/BioGRID) [PMID 24981860]; CDY2B (IntAct/BioGRID) [PMID 24981860]; CDYL (BioGRID) [PMID 30804502]; CEBPA (BioGRID) [PMID 30804502]; CEBPB (BioGRID) [PMID 30804502]; CEBPD (BioGRID) [PMID 30804502]; CEBPG (BioGRID) [PMID 30804502]; CEBPZ (BioGRID) [PMID 30804502]; CELF1 (BioGRID) [PMID 27248496, 30804502]; CENPA (IntAct/DIP/BioGRID) [PMID 15009096, 16622419, 19410544, 20080577, 20739937, 21478274 and 5 more]; CENPE (BIND) [PMID 15616580]; CENPF (BioGRID) [PMID 30804502]; CENPQ (IntAct/BioGRID) [PMID 26496610]; CENPS (BioGRID) [PMID 30804502]; CENPV (BioGRID) [PMID 30804502]; CENPX (BioGRID) [PMID 30804502]; CEP250 (BioGRID) [PMID 23443559]; CEP290 (BioGRID) [PMID 30804502]; CEP57 (BioGRID) [PMID 23443559].
H4C6 interacts with CERS2 (BioGRID) [PMID 30804502]; CETN2 (BioGRID) [PMID 27248496, 30804502]; CFAP298 (BIND) [PMID 15345777]; CFAP300 (IntAct/BioGRID) [PMID 30021884]; CFLAR (IntAct) [PMID 24502978]; CFTR (IntAct) [PMID 29924966, 36012204]; CGAS (BIND) [PMID 15688035]; CHAF1A (IntAct/BioGRID) [PMID 21724829, 22228774, 24981860, 28514442, 30804502, 33961781 and 1 more]; CHAF1B (IntAct/BioGRID) [PMID 21724829, 24981860, 28514442, 30804502, 33961781, 35831314]; CHAMP1 (IntAct/BioGRID) [PMID 24981860, 27248496, 30804502]; CHCHD1 (BioGRID) [PMID 32877691]; CHD1L (BioGRID) [PMID 30804502]; CHD2 (BioGRID) [PMID 30804502]; CHD3 (BioGRID) [PMID 27248496, 28977666, 30804502]; CHD4 (BioGRID) [PMID 28977666, 30804502, 32251276, 32744500]; CHD6 (BioGRID) [PMID 30804502]; CHD7 (BioGRID) [PMID 27248496, 30804502]; CHD8 (BioGRID) [PMID 27248496]; CHD9 (BioGRID) [PMID 27248496]; CHERP (BioGRID) [PMID 30804502]; CHMP4B (BioGRID) [PMID 31586073]; CHRAC1 (BioGRID) [PMID 30804502]; CHTOP (BioGRID) [PMID 30804502]; CIC (BioGRID) [PMID 29844126, 30804502]; CIITA (BIND) [PMID 15502823].
H4C6 interacts with CIT (BioGRID) [PMID 31586073]; CITED2 (BIND) [PMID 15688035]; CIZ1 (BioGRID) [PMID 30804502]; CKAP2 (BioGRID) [PMID 30804502]; CKAP4 (BioGRID) [PMID 30804502, 34079125]; CKAP5 (BioGRID) [PMID 30804502]; CLASP2 (BIND) [PMID 15688037]; CLASRP (BioGRID) [PMID 30804502]; CLN6 (BioGRID) [PMID 30804502]; CLOCK (BioGRID) [PMID 30804502]; CLU (BIND) [PMID 15765097]; CMAS (BioGRID) [PMID 30804502]; CMTR1 (BioGRID) [PMID 30320910]; CNGB3 (BIND) [PMID 15765097]; CNOT1 (BioGRID) [PMID 27248496]; CNR1 (BIND) [PMID 15688035]; COIL (BioGRID) [PMID 30804502]; COL23A1 (IntAct/BioGRID) [PMID 30021884]; COPA (BioGRID) [PMID 30804502]; COPB1 (BioGRID) [PMID 27248496]; COPE (BioGRID) [PMID 27248496]; COPRS (IntAct/BioGRID) [PMID 18404153]; COPS2 (BioGRID) [PMID 17339334]; COPS5 (BioGRID) [PMID 21145461]; COX5A (BioGRID) [PMID 30804502].
H4C6 interacts with CPSF1 (BioGRID) [PMID 30804502]; CPSF2 (BioGRID) [PMID 27248496, 30804502]; CPSF3 (BioGRID) [PMID 30804502]; CPSF4 (BioGRID) [PMID 30804502]; CPSF7 (BioGRID) [PMID 30804502]; CPT1A (BioGRID) [PMID 30804502]; CRB2 (BioGRID) [PMID 17190600]; CREB1 (BioGRID) [PMID 30804502]; CREB3L2 (BioGRID) [PMID 30804502]; CREBBP (IntAct/DIP/BioGRID) [PMID 10097092, 11163245, 12566391, 12665567, 14720327, 15005629 and 4 more]; CREM (BioGRID) [PMID 30804502]; CRY1 (IntAct) [PMID 23133559]; CRYZL1 (BIND) [PMID 15345777]; CSE1L (BioGRID) [PMID 27248496]; CSTF2 (BioGRID) [PMID 30804502]; CTAG2 (BIND) [PMID 15765097]; CTBP1 (IntAct) [PMID 31041561]; CTCF (BioGRID) [PMID 30804502]; CTDP1 (BioGRID) [PMID 35831314]; CTDSPL (BIND) [PMID 15688037]; CTDSPL2 (BioGRID) [PMID 30804502]; CTNNB1 (BioGRID) [PMID 27684187]; CTNNBL1 (BioGRID) [PMID 21385873]; CTR9 (BioGRID) [PMID 30804502]; CUL1 (BioGRID) [PMID 22863883, 30804502].
H4C6 interacts with CUL2 (BioGRID) [PMID 21145461]; CUL3 (BioGRID) [PMID 21145461, 35563538]; CUL4A (BioGRID) [PMID 30804502]; CUL4B (BioGRID) [PMID 28225217]; CUL5 (BioGRID) [PMID 21145461]; CUL7 (BioGRID) [PMID 24711643]; CUL9 (BioGRID) [PMID 33705438]; CUX1 (BioGRID) [PMID 27248496, 30804502]; CWC15 (BioGRID) [PMID 30804502]; CXCL10 (BIND) [PMID 15616580]; CXCL8 (BIND) [PMID 15616580]; CXXC1 (BioGRID) [PMID 18082152, 30804502]; CXXC5 (BioGRID) [PMID 30804502]; CYLD (BioGRID) [PMID 27591049]; CYP17A1 (IntAct) [PMID 22927646]; DAG1 (IntAct) [PMID 30914516]; DAXX (IntAct/DIP/BioGRID) [PMID 12140263, 19862764, 21724829, 23075851, 23142979, 24981860 and 6 more]; DBN1 (BioGRID) [PMID 27248496]; DCLRE1A (BioGRID) [PMID 30804502]; DCLRE1B (BioGRID) [PMID 30804502]; DCN (BIND) [PMID 15616580]; DCTN1 (BioGRID) [PMID 27248496]; DDA1 (BioGRID) [PMID 37689310]; DDB1 (IntAct/BioGRID) [PMID 27248496, 30804502, 31142837]; DDB2 (IntAct/BioGRID) [PMID 27248496, 30804502, 31142837].
H4C6 interacts with DDOST (BioGRID) [PMID 30804502]; DDRGK1 (BioGRID) [PMID 32807901]; DDX1 (BioGRID) [PMID 27248496]; DDX11 (BIND) [PMID 15616580]; DDX17 (BioGRID) [PMID 30804502]; DDX18 (BioGRID) [PMID 30804502]; DDX21 (BioGRID) [PMID 30804502]; DDX23 (BioGRID) [PMID 30804502]; DDX24 (BioGRID) [PMID 27248496, 30804502, 35864588]; DDX39B (BioGRID) [PMID 30804502]; DDX3X (IntAct/BioGRID) [PMID 22810585, 30804502]; DDX41 (BioGRID) [PMID 30804502]; DDX42 (BioGRID) [PMID 30804502]; DDX46 (BioGRID) [PMID 30804502]; DDX47 (BioGRID) [PMID 30804502]; DDX5 (BioGRID) [PMID 30804502]; DDX50 (BioGRID) [PMID 30804502]; DDX51 (BioGRID) [PMID 30804502]; DDX52 (BioGRID) [PMID 27248496, 30804502]; DDX54 (BioGRID) [PMID 30804502]; DDX56 (BioGRID) [PMID 30804502]; DEAF1 (BioGRID) [PMID 30804502]; DEK (IntAct/BioGRID) [PMID 12140263, 16696975, 30804502]; DENND3 (IntAct/BioGRID) [PMID 30021884]; DENND6A (BioGRID) [PMID 34079125].
H4C6 interacts with DENR (BioGRID) [PMID 27248496]; DERL1 (BioGRID) [PMID 28137758, 30804502]; DHCR24 (BioGRID) [PMID 30804502]; DHFR2 (BioGRID) [PMID 34079125]; DHX15 (BioGRID) [PMID 30804502]; DHX33 (BioGRID) [PMID 30804502]; DHX38 (BioGRID) [PMID 30804502]; DHX8 (BioGRID) [PMID 30804502]; DHX9 (IntAct/BioGRID) [PMID 24502978, 27248496, 30804502]; DIDO1 (BioGRID) [PMID 30804502]; DKC1 (BioGRID) [PMID 27248496, 30804502]; DLGAP5 (BioGRID) [PMID 30804502]; DMAP1 (IntAct/BioGRID) [PMID 24463511, 30804502]; DNAJA1 (BioGRID) [PMID 27248496, 30804502]; DNAJA2 (IntAct/BioGRID) [PMID 19862764, 27248496, 30804502]; DNAJA3 (BioGRID) [PMID 30804502]; DNAJC1 (BioGRID) [PMID 30804502]; DNAJC19 (BioGRID) [PMID 30804502]; DNAJC28 (BIND) [PMID 15345777]; DNAJC9 (BioGRID) [PMID 19862764, 27248496, 30804502, 33957083, 35271311]; DNASE1L3 (IntAct) [PMID 24502978]; DNHD1 (IntAct) [PMID 24502978]; DNM2 (BioGRID) [PMID 27248496]; DNMT1 (IntAct/BioGRID) [PMID 30021884, 30804502]; DNMT3L (BioGRID) [PMID 17687327].
H4C6 interacts with DNTTIP1 (BioGRID) [PMID 30804502]; DNTTIP2 (BioGRID) [PMID 12786946, 30804502]; DOCK5 (BioGRID) [PMID 30804502]; DPF2 (BioGRID) [PMID 28533407, 29429572]; DPF3 (IntAct) [PMID 18765789]; DPM1 (BioGRID) [PMID 30804502]; DPY30 (BioGRID) [PMID 27248496, 30804502]; DR1 (BioGRID) [PMID 30804502]; DSCAM (BIND) [PMID 15345777]; DSP (BioGRID) [PMID 30804502]; DST (BioGRID) [PMID 30804502]; DTX2 (IntAct/BioGRID) [PMID 30021884]; DTX3L (BioGRID) [PMID 19818714]; DYNC1I2 (BioGRID) [PMID 27248496]; DYNLL1 (BioGRID) [PMID 30804502]; DYRK1A (BioGRID) [PMID 10644696]; E2F6 (BioGRID) [PMID 30804502]; E4F1 (BioGRID) [PMID 30804502]; EBAG9 (BIND) [PMID 15765097]; EBNA1BP2 (BioGRID) [PMID 30804502]; ECT2 (BioGRID) [PMID 31586073]; EDC4 (BioGRID) [PMID 27248496]; EEA1 (BioGRID) [PMID 27248496]; EED (BioGRID) [PMID 24457600, 30804502]; EEF1A1 (BIND) [PMID 15688035].
H4C6 interacts with EEF1E1 (BioGRID) [PMID 30804502]; EEF1G (IntAct) [PMID 24502978]; EFTUD2 (BioGRID) [PMID 28515276, 30804502]; EGFR (IntAct) [PMID 24189400]; EHMT1 (BioGRID) [PMID 30804502, 33961781]; EHMT2 (BioGRID) [PMID 30804502, 33961781]; EI24 (BioGRID) [PMID 30804502]; EID1 (BioGRID) [PMID 11964378]; EIF3E (BioGRID) [PMID 27248496]; EIF3L (BioGRID) [PMID 35831314]; EIF4A3 (IntAct/BioGRID) [PMID 23084401, 27248496, 30804502]; EIF4B (BioGRID) [PMID 29228324]; EIF4G2 (BioGRID) [PMID 30804502]; EIF5A (IntAct) [PMID 24502978]; EIF6 (BioGRID) [PMID 30804502]; ELAVL1 (BioGRID) [PMID 30804502]; ELF2 (BioGRID) [PMID 30804502]; ELF4 (BioGRID) [PMID 30804502]; ELK4 (IntAct/BioGRID) [PMID 31980649]; ELOB (BioGRID) [PMID 30804502]; ELOC (BioGRID) [PMID 30804502]; ELOVL1 (BioGRID) [PMID 30804502]; ELP3 (BioGRID) [PMID 11818576]; EMD (BioGRID) [PMID 30804502]; EME1 (BioGRID) [PMID 30804502].
H4C6 interacts with EMSY (BioGRID) [PMID 30804502]; EMX2 (IntAct/BioGRID) [PMID 30021884]; ENO2 (BIND) [PMID 15616580]; ENPP2 (BIND) [PMID 15765097]; ENY2 (BioGRID) [PMID 30804502]; EP300 (BIND/BioGRID) [PMID 8945521, 10607594, 11163245, 11689053, 11689448, 11691934 and 33 more]; EP400 (IntAct/BioGRID) [PMID 24463511, 27248496, 30804502]; EPB41L2 (BioGRID) [PMID 27248496]; EPC1 (IntAct/BioGRID) [PMID 24463511, 30804502]; EPC2 (IntAct/BioGRID) [PMID 24463511, 30804502]; EPHA3 (BIND) [PMID 15688037]; EPN1 (BioGRID) [PMID 35271311]; EPOP (BioGRID) [PMID 30804502]; EPPK1 (BioGRID) [PMID 27248496]; EPRS1 (BioGRID) [PMID 27248496, 30804502]; EPS15 (BioGRID) [PMID 19380743]; ERC1 (BIND) [PMID 15616580]; ERCC6 (BioGRID) [PMID 11003660]; ERF (BioGRID) [PMID 30804502]; ERH (BioGRID) [PMID 27248496, 30804502]; ESCO1 (BioGRID) [PMID 30804502]; ESR2 (IntAct/BioGRID) [PMID 21182203, 21951318]; ESYT2 (BioGRID) [PMID 30804502]; ETAA1 (IntAct/BioGRID) [PMID 26496610]; EVA1C (BIND) [PMID 15345777].
H4C6 interacts with EWSR1 (IntAct/BioGRID) [PMID 24502978, 30804502]; EXO1 (BioGRID) [PMID 30804502, 32966758]; EXOC2 (BioGRID) [PMID 27248496]; EXOC3 (BioGRID) [PMID 27248496]; EXOC4 (BioGRID) [PMID 27248496]; EXOC7 (BioGRID) [PMID 27248496]; EXOSC1 (BioGRID) [PMID 30804502]; EXOSC10 (BioGRID) [PMID 30804502]; EXOSC2 (BioGRID) [PMID 30804502]; EXOSC3 (BioGRID) [PMID 30804502]; EXOSC4 (BioGRID) [PMID 30804502]; EXOSC6 (BioGRID) [PMID 30804502]; EXT1 (BIND) [PMID 15765097]; EYA4 (BioGRID) [PMID 30804502]; EZH2 (BioGRID) [PMID 24457600, 27248496, 30804502, 36517590]; EZR (BIND) [PMID 15688035]; FA2H (BioGRID) [PMID 30804502]; FAAP24 (BioGRID) [PMID 30804502]; FADS1 (BioGRID) [PMID 30804502]; FAF1 (BioGRID) [PMID 22863883]; FANCA (BioGRID) [PMID 30804502]; FANCD2 (BioGRID) [PMID 22828868, 31180492]; FANCM (BioGRID) [PMID 30804502]; FAU (BioGRID) [PMID 30804502]; FBL (BioGRID) [PMID 27248496, 30804502].
H4C6 interacts with FBP1 (BioGRID) [PMID 32041737]; FBXL6 (BioGRID) [PMID 30804502]; FBXO11 (BioGRID) [PMID 30804502]; FBXO28 (BioGRID) [PMID 30804502]; FBXO6 (BioGRID) [PMID 22268729]; FBXO8 (BIND) [PMID 15616580]; FBXW7 (BioGRID) [PMID 33658012]; FEN1 (DIP) [PMID 26751069]; FGF2 (BIND) [PMID 15616580]; FGFR1 (BIND) [PMID 15765097]; FH (IntAct/DIP/BioGRID) [PMID 26237645]; FHIT (BIND) [PMID 15688037]; FHL2 (BioGRID) [PMID 30804502]; FIP1L1 (BioGRID) [PMID 30804502]; FIZ1 (BioGRID) [PMID 30804502]; FKBP11 (BioGRID) [PMID 30804502]; FKBP14 (IntAct/BioGRID) [PMID 19862764]; FLYWCH1 (BioGRID) [PMID 30804502]; FMR1 (BioGRID) [PMID 30804502]; FN1 (BioGRID) [PMID 19738201]; FNBP4 (BioGRID) [PMID 30804502]; FNDC3A (BioGRID) [PMID 32963011]; FOLR1 (BioGRID) [PMID 34185411]; FOS (BioGRID) [PMID 30804502]; FOSL1 (BioGRID) [PMID 30804502].
H4C6 interacts with FOSL2 (BioGRID) [PMID 30804502]; FOXC1 (BioGRID) [PMID 30804502]; FOXK1 (BioGRID) [PMID 30804502]; FOXK2 (BioGRID) [PMID 30804502]; FOXL2 (BioGRID) [PMID 30804502]; FOXO1 (BioGRID) [PMID 36964488]; FOXO3 (BIND) [PMID 15688035]; FOXP4 (BIND) [PMID 15688035]; FRG1 (BioGRID) [PMID 30804502]; FTSJ3 (BioGRID) [PMID 30804502]; FUBP3 (BioGRID) [PMID 30804502]; FUS (IntAct/BioGRID) [PMID 25192599, 27460707, 30804502]; FYTTD1 (BioGRID) [PMID 30804502]; G2E3 (BioGRID) [PMID 30804502]; GABARAP (IntAct) [PMID 20562859]; GABARAPL1 (IntAct) [PMID 20562859]; GABARAPL2 (IntAct) [PMID 20562859]; GAP43 (BIND/BioGRID) [PMID 15688037, 33961781]; GAPDH (BIND/IntAct) [PMID 15616580, 25417112]; GAR1 (BioGRID) [PMID 30804502]; GARS1 (BioGRID) [PMID 22863883]; GART (BIND) [PMID 15345777]; GATA2 (BioGRID) [PMID 30804502]; GATA6 (BioGRID) [PMID 30804502]; GATAD1 (BioGRID) [PMID 30804502].
H4C6 interacts with GATAD2A (BioGRID) [PMID 16415179, 30804502]; GATAD2B (BioGRID) [PMID 16415179, 30804502]; GCG (BioGRID) [PMID 30713523]; GET1 (BIND) [PMID 15345777]; GFPT1 (BioGRID) [PMID 22863883]; GJA1 (BIND) [PMID 15688035]; GJB1 (BIND) [PMID 15616580]; GLDC (BioGRID) [PMID 34244482]; GLI1 (IntAct) [PMID 25490446]; GLYR1 (BioGRID) [PMID 30804502]; GNAS (BioGRID) [PMID 33961781]; GNB2 (BioGRID) [PMID 23326349]; GNL3 (BioGRID) [PMID 30804502]; GOSR1 (BioGRID) [PMID 30804502]; GPATCH1 (BioGRID) [PMID 30804502]; GPATCH4 (BioGRID) [PMID 30804502]; GPATCH8 (BioGRID) [PMID 30804502]; GPS2 (BioGRID) [PMID 30804502]; GRB2 (IntAct/BioGRID) [PMID 12577067, 19380743, 31980649]; GRWD1 (BioGRID) [PMID 30804502]; GSG1 (BIND) [PMID 15616580]; GSK3A (IntAct/BioGRID) [PMID 30824926]; GSK3B (IntAct/BioGRID) [PMID 30824926]; GSTP1 (BIND) [PMID 15765097]; GTF2E2 (BIND) [PMID 15765097].
H4C6 interacts with GTF2I (BioGRID) [PMID 27248496, 30804502]; GTF2IRD1 (BioGRID) [PMID 30804502]; GTF3C1 (BioGRID) [PMID 27248496, 30804502]; GTF3C2 (BioGRID) [PMID 30804502]; GTF3C3 (BioGRID) [PMID 27248496]; GTF3C4 (BioGRID) [PMID 27248496, 30804502]; GTF3C5 (BioGRID) [PMID 30804502]; GTPBP4 (BioGRID) [PMID 30804502]; H1-0 (BioGRID) [PMID 30804502, 35271311]; H1-1 (IntAct/BioGRID) [PMID 30021884]; H1-10 (BioGRID) [PMID 30804502]; H1-2 (IntAct/BioGRID) [PMID 27248496, 30021884, 30804502]; H1-4 (IntAct/BioGRID) [PMID 17540172, 30804502]; H1-5 (IntAct/BioGRID) [PMID 30021884, 30804502]; H1-6 (BioGRID) [PMID 30804502]; H2AC1 (IntAct) [PMID 27992841]; H2AC11 (IntAct/BioGRID) [PMID 24463511, 33961781]; H2AC12 (IntAct/DIP) [PMID 26237645, 30021884]; H2AC13 (IntAct/BioGRID) [PMID 24463511, 33961781]; H2AC14 (IntAct/BioGRID) [PMID 30021884]; H2AC15 (IntAct/BioGRID) [PMID 24463511, 33961781]; H2AC16 (IntAct/BioGRID) [PMID 24463511, 33961781]; H2AC17 (IntAct/BioGRID) [PMID 24463511, 33961781]; H2AC18 (BioGRID) [PMID 27248496]; H2AC19 (BioGRID) [PMID 27248496].
H4C6 interacts with H2AC20 (BioGRID) [PMID 8598932, 14578449, 22467210, 33961781]; H2AC21 (IntAct/BioGRID) [PMID 27248496, 30021884, 33961781]; H2AC25 (BioGRID) [PMID 30804502]; H2AC4 (IntAct/DIP/BioGRID) [PMID 20498094, 21743476, 27248496, 29643506, 30021884, 30287617 and 3 more]; H2AC6 (BIND) [PMID 15688035]; H2AC7 (IntAct/BioGRID) [PMID 27992841, 30804502]; H2AC8 (IntAct/DIP/BioGRID) [PMID 20498094, 21743476, 27248496, 29643506, 30021884, 30287617 and 3 more]; H2AX (IntAct/BioGRID) [PMID 16522924, 18285460, 20000738, 20224553, 24981860, 26095369 and 5 more]; H2AZ1 (BIND/IntAct/DIP/BioGRID) [PMID 11101893, 22493515, 24463511, 26237645, 27248496, 35271311]; H2AZ2 (IntAct/BioGRID) [PMID 24502978, 30804502]; H2BC1 (IntAct) [PMID 27992841]; H2BC10 (IntAct/DIP/BioGRID) [PMID 24463511, 26237645, 27992841, 34079125]; H2BC11 (BIND/IntAct/DIP/BioGRID) [PMID 15688035, 20498094, 21743476, 24981860, 27248496, 29643506 and 3 more]; H2BC12 (BioGRID) [PMID 27248496, 30804502]; H2BC12L (IntAct/BioGRID) [PMID 30021884]; H2BC13 (BIND/IntAct/BioGRID) [PMID 15688035, 30021884]; H2BC14 (IntAct/BioGRID) [PMID 30021884, 30804502, 35831314]; H2BC15 (BioGRID) [PMID 30804502]; H2BC17 (BioGRID) [PMID 27248496, 33961781]; H2BC18 (IntAct/BioGRID) [PMID 30021884]; H2BC20P (IntAct/BioGRID) [PMID 30021884]; H2BC21 (IntAct/BioGRID) [PMID 14578449, 30021884, 35271311]; H2BC3 (DIP/BioGRID) [PMID 25533843, 26237645, 27248496, 35938192]; H2BC4 (IntAct/DIP/BioGRID) [PMID 24463511, 26237645, 27992841, 34079125]; H2BC5 (IntAct/BioGRID) [PMID 27248496, 30021884, 30804502, 33961781].
H4C6 interacts with H2BC6 (IntAct/DIP/BioGRID) [PMID 24463511, 26237645, 27992841, 34079125]; H2BC7 (IntAct/DIP/BioGRID) [PMID 24463511, 26237645, 27992841, 34079125]; H2BC8 (IntAct/DIP/BioGRID) [PMID 24463511, 26237645, 27992841, 34079125]; H2BC9 (IntAct/BioGRID) [PMID 30021884, 30804502]; H3-3A (IntAct/DIP/BioGRID) [PMID 14718166, 21596426, 21724829, 23075851, 23142979, 24183680 and 8 more]; H3-3B (IntAct/DIP/BioGRID) [PMID 14718166, 21596426, 21724829, 23075851, 23142979, 24183680 and 8 more]; H3-4 (IntAct/DIP/BioGRID) [PMID 20498094, 20953179, 30021884]; H3-7 (BioGRID) [PMID 30021884, 33961781]; H3C1 (IntAct/DIP/BioGRID) [PMID 8598932, 12079350, 14578449, 14718166, 16622419, 18571423 and 25 more]; H3C10 (IntAct/DIP/BioGRID) [PMID 8598932, 12079350, 14578449, 14718166, 16622419, 18571423 and 25 more]; H3C11 (IntAct/DIP/BioGRID) [PMID 8598932, 12079350, 14578449, 14718166, 16622419, 18571423 and 25 more]; H3C12 (IntAct/DIP/BioGRID) [PMID 8598932, 12079350, 14578449, 14718166, 16622419, 18571423 and 25 more]; H3C13 (IntAct/DIP/BioGRID) [PMID 21596426, 23075851, 26167883, 27248496, 29104064, 30021884 and 1 more]; H3C14 (IntAct/DIP/BioGRID) [PMID 21596426, 23075851, 26167883, 27248496, 29104064, 30021884 and 1 more]; H3C15 (IntAct/DIP/BioGRID) [PMID 21596426, 23075851, 26167883, 27248496, 29104064, 30021884 and 1 more]; H3C2 (IntAct/DIP/BioGRID) [PMID 8598932, 12079350, 14578449, 14718166, 16622419, 18571423 and 25 more]; H3C3 (IntAct/DIP/BioGRID) [PMID 8598932, 12079350, 14578449, 14718166, 16622419, 18571423 and 25 more]; H3C4 (IntAct/DIP/BioGRID) [PMID 8598932, 12079350, 14578449, 14718166, 16622419, 18571423 and 25 more]; H3C6 (IntAct/DIP/BioGRID) [PMID 8598932, 12079350, 14578449, 14718166, 16622419, 18571423 and 25 more]; H3C7 (IntAct/DIP/BioGRID) [PMID 8598932, 12079350, 14578449, 14718166, 16622419, 18571423 and 25 more]; H3C8 (IntAct/DIP/BioGRID) [PMID 8598932, 12079350, 14578449, 14718166, 16622419, 18571423 and 25 more]; HADHA (BioGRID) [PMID 27248496, 30804502]; HADHB (BioGRID) [PMID 30804502]; HAT1 (IntAct/DIP/BioGRID) [PMID 9427644, 19862764, 22228774, 22615379, 28514442, 29104064 and 2 more]; HCFC1 (BioGRID) [PMID 30804502].
H4C6 interacts with HCFC2 (BioGRID) [PMID 30804502]; HDAC1 (IntAct/DIP/BioGRID) [PMID 10220385, 14578449, 21531907, 21983900, 24722339, 26496610 and 2 more]; HDAC2 (IntAct/DIP/BioGRID) [PMID 12140263, 12626569, 21531907, 24722339, 30804502, 35271311]; HDAC3 (BioGRID) [PMID 15832170, 24722339, 30804502]; HDAC4 (IntAct) [PMID 10220385]; HDAC5 (IntAct/BioGRID) [PMID 10220385, 21081666]; HDAC6 (IntAct/BioGRID) [PMID 10220385, 21090589, 35676659]; HDAC7 (BIND) [PMID 15616580]; HDAC8 (BioGRID) [PMID 10926844, 21499270]; HDAC9 (BioGRID) [PMID 12590135]; HDGF (IntAct/BioGRID) [PMID 21907836]; HDGFL2 (BioGRID) [PMID 30804502]; HEATR1 (BioGRID) [PMID 30804502]; HELLS (BioGRID) [PMID 30804502]; HELQ (IntAct/BioGRID) [PMID 24981860]; HERPUD1 (BIND) [PMID 15765097]; HERPUD2 (BioGRID) [PMID 20943666]; HES5 (IntAct) [PMID 25490446]; HES7 (BioGRID) [PMID 30804502]; HESX1 (BIND) [PMID 15688037]; HEXIM1 (BioGRID) [PMID 29845934]; HEY1 (BIND) [PMID 15765097]; HIF1A (BioGRID) [PMID 27320910, 30804502]; HIGD1A (BioGRID) [PMID 30804502]; HIRA (BioGRID) [PMID 21724829, 30804502, 33961781].